Organism: Mus musculus
Source: miEAA, miRTarBase mature

microRNAs (1):
- mmu-miR-124-3p

microRNA set: Mpzl2
